Organism: Homo sapiens
Source: Harmonizome dataset GeneRIF Biological Term Annotations
Set type: biological term
Association: gene-biological term associations from literature-supported statements describing functions of genes
Measurement: association by literature curation

Genes (201):
ADAMTS14, AHDC1, AKT1, ANAPC11, APOBEC3G, APOE, APP, ARX, ATP13A4, AURKAIP1, BCL2, BCL2L11, BLM, BRAF, CASP8, CCK, CCL2, CDC25A, CDC25C, CDC6, CDK1, CDKL5, CDKN1A, CDKN2A, CENPE,
CGA, CHEK1, CLU, CNTNAP2, CRP, CSE1L, CWF19L1, CXCR2, CYB5R4, CYP27A1, DEL9P, DLL4, DPYD, EEF1A2, EGFR, ERBB2, ERBB4, EXOSC3, F10, FAAH, FADD, FAS, FGA, FGF2, FGFR1,
FLT1, FLT3, FN1, FOXG1, FOXM1, FUT3, GABRG3, GADD45G, GDAP1, GDNF, GH1, GHR, GHRL, GHSR, GJA1, GLRX3, GNRHR, GPR174, GPX4, GRIK3, GRIN2B, GSTP1, GUCY2D, HAVCR1, HERPUD1,
HLA-DPB1, HLA-DQB1, HNRNPU, HRAS, HSPB1, HTT, IGF1, IGF1R, IGFALS, IGFBP1, IL10, IL1B, IL6, INSIG1, IRF3, IRS1, ITGB1, IVL, KAT2B, KCNA1, KCNJ11, KCNQ1OT1, KLK3, KPTN, KRT1,
KRT10, KRT17, LEP, LIG4, MAOA, MAOB, MAPK8, MAPT, MBD5, MCM2, MCM4, MECOM, MECP2, MET, METTL3, MIF, MIR1228, MMP14, MMP2, MMP9, MOAP1, MSMO1, MTOR, MUC16, MYC,
NDRG1, NDUFA1, NEK2, NKAIN2, NMNAT1, NOTCH2, NPY, NR3C1, NRAS, NRXN1, OGFR, PABPN1, PARP1, PAX6, PCDH8, PHLPP1, PIK3CG, PIN1, PITX2, PKN1, PLAT, PLAU, PLCH2, PLK1, PLS3,
PNKP, POLG, POT1, PRCC, PRRG4, PTEN, PTGS1, PTGS2, PTH, RAD51, RAF1, RET, RPGRIP1, RRS1, S100B, SALL4, SCN2A, SCN3A, SETBP1, SGCE, SH2B1, SHCBP1, SLC2A1, SLC6A4, SLC6A8,
SNCA, SOD1, SOX5, SPAST, SPTBN2, SQSTM1, SRD5A3, SRP14, STAG2, SYT14, TCF4, TFAM, TFE3, TM4SF20, TNFRSF11B, TNPO1, TP53, TP63, TPP2, TSC1, TSPY1, TWIST1, UPF3B, VDR, XIAP,
XRCC2

Gene list: delay
